Organism: Mus musculus
Source: Enrichr library Allen Brain Atlas
Set type: genes expressed above or below the brain average in a brain structure
Resource: http://www.brain-map.org/

Up-regulated or higher (301):
Abhd12b Acot13 Acsl3 ACSM2A Adarb1 Adgra1 Adgrg6 Adgrl3 Adra2b Agfg1 Agr3 Agrn Akap7 AKR1C4 Akr1e1 Aldh4a1 Amotl1 Anapc7 Ankrd23 Ankrd34c Ankrd6 Arhgap19 Arhgap6 Arid5b Asb9
Aspm Atad5 Atf1 Atg4a Atp10a Avp Avpi1 Axin2 Bank1 Bcl7c Bloc1s1 Bmal1 C11ORF53 C1ORF95 C2ORF88 C4ORF50 C9ORF135 C9ORF142 Cacna1c Cacna1g Cacnb2 Cacng4 Calb1 Camk2d Cbln4
Ccdc136 Ccndbp1 Cd3d Cdh24 Cdkl5 Cenpk Cep55 Chaf1b Chrna4 Chrnb2 Chst10 Cldn14 Clec1b Clmn Cnksr3 Cnn2 Col12a1 Col22a1 Col4a1 Cr1l Creg1 Ctnnd1 Ctxn2 Cyld Ddhd1
Cit Dkk2 Dlgap5 Dpys Dpysl5 Dync1li1 Egr4 Eif6 Elf2 Eml1 Epha1 Ero1b Esyt2 Ets1 F2r Fah Fam20c Far2 Fbxl13 Fem1c Fgl1 Fhdc1 Fjx1 Flnb Fryl
Fxyd7 Fzr1 Gabbr2 Gabra4 Gabrg3 Gbx1 Gbx2 Rgs16 Gdpd5 Gfod2 Ggps1 Ghrl Gjb3 Gjc1 Gjd3 Gli1 Gpc1 Gpr153 Grid2ip Grm1 Grm4 Gsc Gss Gstcd Gtf2ird1
Gusb Hemgn Hes1 Hrh3 Ifnb1 Igfbp5 Igsf5 Il5ra Ilk Inpp4b Inpp5a Itga2 Itm2b Jam2 Kcnc2 Kcnip4 Klf6 Klhdc8a L1cam Lbx1 Lef1 LHFP LOC102288414 Lrtm2 Maob
Map3k11 Marco Mark4 Med12l Mepe Mettl8 Mgat5b Mical2 Mrps28 Mtx2 Nanos1 Necab1 Neurl2 Nfatc1 Nin Nkd1 Npff Nrip3 Ntng1 Ogg1 Oprm1 Or13a1 Or52d1 Osbpl3 Oxr1
Pamr1 Pappa2 Pard6b Pck2 Pde7b Pdp1 Pglyrp3 Pgpep1l Phf13 Pik3c3 Plcb4 Plekhg1 Plxdc2 Pmvk Pola1 Pou5f2 Ppp4r4 Prdx4 Prkcd Prkch Prkg2 Prox1 Ptp4a3 Ptpn3 Ptpn4
Pyy Qpctl Rab3c Rai14 Ramp3 Rasl11a Rbfox1 Rbm27 Rem1 Reps2 Rest Retreg1 Rgma Rhoc Rims2 Rims3 Rora Rorb Rrad Rreb1 Rtl3 Rusc2 Samd5 Scgb1a1 Septin10
Sh3d19 Sh3kbp1 Shc1 Shc3 Shisa9 Shisal1 Slc17a8 Slc23a2 Slc29a1 Slc29a3 Slc5a9 Slitrk6 Smtnl2 Sntb1 Snupn Snx29 Snx31 Snx8 Socs6 Sox2 Spock1 Spon1 Srgap1 Srsf9 Stard6
Stmn4 Stx3 Suv39h2 Syt8 Syt9 Tanc1 Tbck Tcf7l2 Tdrd7 Tecta Tekt5 Polk Tgds Tgfb1 Timp3 Tln2 Tlr1 Tm4sf20 Tm9sf1 Tmem179b Tmem8b Tmprss11e Tnnt1 Tox Tox3
Tpo Traf3ip2 Traf4 Traf5 Trpm6 Trps1 Tspan33 Ubqlnl Ucp2 Uts2 Vangl1 Vapb Vps52 Xylt2 Ybey Ywhaq Zbtb10 Zdhhc22 Zfp41 Zfp423 Zfp428 Zfp462 Zfp804a Zmat4 ZNF226
ZNF286A

Down-regulated or lower (300):
C17ORF104, Zc3hav1, Cyb5d2, Cfl1, Mcl1, Tmem120a, Klf12, Slc6a15, Lrrc26, Pkhd1, Fam98a, Fignl1, Lck, Slc52a2, Diaph1, Tab1, Gp9, Lrrc61, Tlr3, Slc30a8, Lztfl1, Naaa, Rab39a, Slitrk4, Arhgap15,
Rhod, Marchf10, Vav2, Slc7a14, Phf6, Cdcp1, Trpa1, P2rx2, Tubal3, Pak6, Chst15, Yrdc, Dcaf5, Ormdl2, Dmrt1, Adgrv1, Aadacl4, Dpm2, Xpot, Tmem135, Onecut2, Manea, Ldoc1, Ikzf5, L3mbtl4,
Arl14, CXORF56, Tmem205, Hyal4, Fgg, C8ORF59, C1ORF162, Klb, Dio3, Zdhhc21, Tnk2, Sh2d4a, Lxn, Igfn1, Numa1, Ttc16, C2ORF80, Lyrm1, Myo7a, Stc2, Oxa1l, Sp6, Pofut1, Dytn, Cygb,
Dbi, SLC22A25, Nlrp6, Acsm4, Cib1, Tpbg, Ypel5, Slc19a2, Mrps18c, Thoc2, Prr16, Wdr62, Lrrc8e, Jak1, Scg3, Aif1l, Pigg, Slc4a7, Mrpl24, Cox17, Wdr73, Taar6, St6galnac6, Csrp3, Bola3,
Rapgef4, Mmp8, Trim38, Armc3, Btg3, Gpr174, Hdac7, Kcns3, Prickle3, Nkap, C1ORF50, Ell3, Rragb, Rab44, Pfkfb3, Acp1, Pin4, Enpp2, Mtrf1l, Gpx6, Rab34, Gpha2, Laptm4b, C8a, Ush1c,
C21ORF91, Tbx19, LOC728763, Rsad2, Zfp672, Sigmar1, Pdcd1lg2, Rps6ka2, Cby2, Slc28a2, Ube3b, Scfd2, Lipf, Lysmd2, Ccdc14, Gnpda1, Hmgcl, Bid, Fundc1, Sirpb1a, REN, Krt76, Immp2l, Lyzl4, Trim27,
Creld2, Ppp1r14d, Or51a7, Rax, Uspl1, Xpr1, Gpr87, Srgap3, Dlgap2, Asb10, Gstm5, Gpt, Tomm40, Asf1b, Tsc22d2, Lrrc58, Loxl1, Tmem231, Lman1, Kcnip1, Neil3, Igsf3, Zfand2b, Srp14, Rfk,
Krt25, Rab33b, Snrpb2, Eif1ax, C14ORF79, Steap3, Poldip2, Phospho1, GZMH, Ano2, Slc1a4, Uba1, Gtf2e2, Rnf144a, Ssbp2, F2rl3, Dpp3, Alkbh5, Afdn, Sf3b4, Sf3b3, Garin5b, Tfdp2, Lrrn4cl, Iapp,
Dcps, Txnl4a, Gorab, Xkr6, F9, Tmem43, Vamp4, Dhdh, Xrn1, Elmod1, Ipp, Psmb8, Hus1, Larp7, Psmd9, Acp3, Dhrs7, Vamp5, Herpud2, Erp27, Arl5b, Gulp1, Hoga1, Artn, Layn,
Coq10a, Dchs1, Tppp2, Unc5a, Acsm3, Tmem14c, Zbtb39, Pdia4, Ppp1r3b, Kifc1, Neto2, Cyp27b1, Syde1, Scp2, Krt6b, Lrrn4, Eif3k, Hbp1, Gse1, Lefty1, Spata3, Mblac2, Mrps6, Nup155, Ciita,
Nucb1, Plscr5, Zbtb11, Fbxw5, Rcor1, Tmem101, Ldhc, Thap12, MMP23B, Cand2, Blzf1, Snx17, Rapgef5, Pskh1, Wdr27, Umod, Ankle1, Naaladl1, Mkrn2, Foxred2, Rasl11b, Ston1, Clip4, ZNF384, Krt15,
Camp, Ccdc106, Cntf, Clvs2, Cdca3, Psmb10, Sdcbp, Ahdc1, C11ORF84, Cdc45, Ca13, C1qtnf5, Apol8, Slc12a4, Smarcal1, Akap14, Mapre1, Ccdc51, Slfnl1, Rptor, Fam78a, Hmox1, Omd, Septin6, Cdk2ap1

Gene set: submedius thalamic nucleus
